Organism: Homo sapiens
Source: miEAA, miRPathDB GO Biological process mature

microRNAs (16):
- hsa-miR-128-1-5p
- hsa-miR-128-3p
- hsa-miR-135a-5p
- hsa-miR-138-5p
- hsa-miR-144-5p
- hsa-miR-148a-3p
- hsa-miR-153-3p
- hsa-miR-199a-5p
- hsa-miR-200a-3p
- hsa-miR-203a-3p
- hsa-miR-212-3p
- hsa-miR-22-3p
- hsa-miR-34a-5p
- hsa-miR-376c-3p
- hsa-miR-506-3p
- hsa-miR-9-5p

microRNA set: regulation of bicellular tight junction assembly
